Gene list: superoxide metabolic process
Species: Homo sapiens
Database: Harmonizome dataset GO Biological Process Annotations 2023
Description: The chemical reactions and pathways involving superoxide, the superoxide anion O2- (superoxide free radical), or any compound containing this species. (Gene Ontology, GO_0006801)
Link: http://amigo.geneontology.org/amigo/term/GO_0006801
Set type: biological process
Association: gene-biological process associations from curated gene annotations
Measurement: association by literature curation

Genes (35):
APOA4, CCS, CYB5R4, NOS3, PREX1, SOD3, NOX5, TAFA4, NOS2, NOX3, NOX4, NCF1B, PRG3, ATP7A, NCF1, CYBA, NCF4, ALOX12, PRDX1, NOXO1, SOD2, NOX1, SH3PXD2B, SOD1, NRROS,
DUOX2, PRDX2, NCF1C, CYBB, NQO1, DUOX1, MT3, SH3PXD2A, NCF2, NOXA1
